# preribosome, large subunit precursor

Organism: Canis lupus familiaris
Source: Gene Ontology annotations
Aspect: cellular component
Evidence codes: IBA biological aspect of ancestor; IEA electronic annotation

A preribosomal complex consisting of 27SA, 27SB, and/or 7S pre-rRNA, 5S rRNA, ribosomal proteins including late-associating large subunit proteins, and associated proteins; a precursor of the eukaryotic cytoplasmic large ribosomal subunit.

Genes annotated directly (1):
- EBNA1BP2 (EBNA1 binding protein 2): part of, IEA; IBA

Genes annotated directly: part of, IBA (5):
- A0A8I3MK34
- A0A8I3MS79
- A0A8I3N7K4
- LOC102151399 (ribosome biogenesis protein NSA2 homolog)
- NIP7 (nucleolar pre-rRNA processing protein NIP7)

Genes annotated directly: part of, IBA; IEA (8):
- RRS1 (ribosome biogenesis regulator 1 homolog)
- BOP1 (BOP1 ribosomal biogenesis factor)
- FTSJ3 (FtsJ RNA 2'-O-methyltransferase 3)
- ZNF622 (zinc finger protein 622)
- WDR74 (WD repeat domain 74)
- WDR12 (WD repeat domain 12)
- RPF1 (ribosome production factor 1 homolog)
- MRTO4 (MRT4 homolog, ribosome maturation factor)

Genes annotated directly: part of, IEA (6):
- PES1 (pescadillo ribosomal biogenesis factor 1)
- MAK16 (MAK16 homolog)
- PPAN (peter pan homolog)
- MDN1 (midasin AAA ATPase 1)
- RRP15 (ribosomal RNA processing 15 homolog)
- LAS1L (LAS1 like ribosome biogenesis factor)

Further genes annotated to more specific terms (1):
- NOC2L (NOC2 like nucleolar associated transcriptional repressor)

Identifier: GO:0030687
Parent terms: is a preribosome
Child terms with annotated genes: Noc1p-Noc2p complex (1); Noc2p-Noc3p complex (1)
